Relations of Saccharomyces cerevisiae CCT6 in curated interaction databases, through Pathway Commons

CCT6 interacts with BCD1 (IntAct) [PMID 19536198]; CCR4 (IntAct/BioGRID) [PMID 11805826, 16429126]; CCT2 (IntAct/BioGRID) [PMID 16429126, 16554755, 18511909, 21701561]; CCT3 (IntAct/BioGRID) [PMID 16762366, 18511909, 20600117, 21701561, 27775711]; CCT4 (IntAct/BioGRID) [PMID 16429126, 16554755, 18511909, 19536198, 21701561]; CCT5 (IntAct/BioGRID) [PMID 16429126, 18511909, 21701561]; CCT7 (IntAct/BioGRID) [PMID 16429126, 21701561]; CCT8 (IntAct) [PMID 16429126, 21701561]; CDC10 (IntAct/BioGRID) [PMID 18511909, 19536198]; CDC20 (IntAct/BioGRID) [PMID 14660704]; CDC34 (IntAct) [PMID 19536198]; CWC22 (IntAct) [PMID 19536198]; CWC27 (IntAct) [PMID 19536198]; DIS3 (IntAct) [PMID 19536198]; DNM1 (IntAct) [PMID 16429126]; DSN1 (BioGRID) [PMID 21107429]; ELF1 (IntAct) [PMID 19536198]; ENO1 (IntAct/BioGRID) [PMID 18511909, 19536198]; ENO2 (IntAct/BioGRID) [PMID 18511909, 19536198]; FAS1 (IntAct) [PMID 16429126]; FPR3 (IntAct) [PMID 19536198]; GCN1 (IntAct) [PMID 16429126]; GDE1 (IntAct) [PMID 19536198]; GSH1 (IntAct) [PMID 16429126]; HGH1 (IntAct/BioGRID) [PMID 16429126].
CCT6 interacts with IDH2 (IntAct) [PMID 16429126]; IMP3 (BioGRID) [PMID 18511909]; MDN1 (IntAct) [PMID 16429126]; MHP1 (BioGRID) [PMID 18511909]; NOC4 (IntAct) [PMID 19536198]; NSG2 (IntAct) [PMID 19536198]; OLA1 (IntAct) [PMID 16429126]; PEX7 (IntAct/BioGRID) [PMID 11805837]; PGK1 (BioGRID) [PMID 18511909]; PLP2 (IntAct/BioGRID) [PMID 16429126, 21701561]; PUS7 (IntAct) [PMID 19536198]; PWP1 (IntAct/BioGRID) [PMID 11805837]; RNR1 (IntAct) [PMID 16429126]; RPL10 (BioGRID) [PMID 18511909]; RPL18A (IntAct) [PMID 16429126]; RPL23A (BioGRID) [PMID 18511909]; RPL3 (IntAct/BioGRID) [PMID 16429126, 18511909]; RPL30 (IntAct) [PMID 16429126]; RPL38 (IntAct) [PMID 19536198]; RPL7A (BioGRID) [PMID 18511909]; RPN1 (IntAct/BioGRID) [PMID 16429126, 18757749]; RPN2 (IntAct) [PMID 16429126, 19536198]; RPS3 (IntAct/BioGRID) [PMID 16429126, 18511909]; SEC63 (IntAct) [PMID 19536198]; SSA1 (IntAct/BioGRID) [PMID 18511909, 19536198].
CCT6 interacts with SSA2 (IntAct/BioGRID) [PMID 18511909, 19536198]; STP1 (IntAct) [PMID 19536198]; TAF5 (IntAct/BioGRID) [PMID 21734642]; TCP1 (IntAct/BioGRID) [PMID 18511909, 21701561]; TOM1 (IntAct/BioGRID) [PMID 16429126, 27552055]; UBA1 (IntAct) [PMID 19536198]; VAC14 (IntAct) [PMID 19536198].
CCT6 is in a complex with CCT2 (IntAct) [PMID 14681455]; CCT3 (IntAct) [PMID 14681455]; CCT4 (IntAct) [PMID 14681455]; CCT5 (IntAct) [PMID 14681455]; CCT7 (IntAct) [PMID 14681455]; CCT8 (IntAct) [PMID 14681455]; TCP1 (IntAct) [PMID 14681455].